# regulation of skeletal muscle contraction via regulation of action potential

Organism: Gallus gallus
Source: Gene Ontology annotations
Aspect: biological process
Evidence codes: IEA electronic annotation

Any process that modulates the frequency, rate or extent of skeletal muscle contraction by depolarization of muscle membrane and ionic fluxes.

Genes annotated directly (1):
- KCNJ2 (Potassium inwardly rectifying channel subfamily J member 2): involved in, IEA

Identifier: GO:0014861
Parent terms: is a regulation of skeletal muscle contraction; is a regulation of action potential
Regulates: regulates regulation of skeletal muscle contraction by action potential
